# Selective Tooth Agenesis 8

Organism: Rattus norvegicus
Source: Rat Genome Database disease ontology annotations
Evidence codes: ISO sequence orthology

Genes annotated directly (1):
- Wnt10b (Wnt family member 10B): ISO from OMIM; ISO from ClinVar PMID:25741868

Identifier: DOID:9001843
Synonyms: STHAG8
Parent terms: is a tooth agenesis
